Set: MPT_INCREASED_KIDNEY_TUMOR_INCIDENCE
Species: Mus musculus
Database: MSigDB 2026.2.Mm, tumour phenotype ontology
Description: greater than the expected number of tumors originating in the kidney in a given population in a given time period
Exact source: MP:0010294

Members (10):
Cdkn2c, Dkc1, Flcn, Hat1, Nf2, Pcbp4, Pkd1, Sptbn1, Tsc1, Tsc2
